Panel: Retinitis pigmentosa
Species: Homo sapiens
Database: PanelApp Australia gene panels (green: diagnostic grade; amber: borderline; red: low evidence)
Description: This panel contains genes that cause nonsyndromic retinitis pigmentosa and Leber congenital amaurosis. Note: Exome sequencing may not be a suitable technique for detecting pathogenic variants in RPGR due to regions of low coverage. Please consider the Syndromic Retinopathy and the Retinal Disorders Superpanel when additional features are present.
Parent terms: is a Ophthalmological disorders

Genes on the panel (163):
- COQ8B: green, (biallelic; Retinitis pigmentosa MONDO:0019200) PMID:39226897 PMID:25967120
- SAXO6 (stabilizer of axonemal microtubules 6): green, (biallelic; Retinitis pigmentosa 108, MIM#	621637) PMID:41742423
- MT-TF: green, (mitochondrial; Mitochondrial disease (MONDO:0044970), MT-TF-related) PMID:14659412 PMID:9771776
- RCBTB1: green, (biallelic; Retinal dystrophy with or without extraocular anomalies MIM#617175) PMID:27486781
- DNAJC17: amber, (biallelic; Inborn error of immunity, MONDO:0003778, DNAJC17-related)
- AMACR: green, (biallelic; Alpha-methylacyl-CoA racemase deficiency, MIM#	614307) PMID:21686617 PMID:20821052
- ARL3: amber, (both monoallelic and biallelic; Retinitis pigmentosa 83; Joubert syndrome 35) PMID:26936825 PMID:16565502
- ZNF124: red, (biallelic; Retinitis pigmentosa, MONDO:0019200, ZNF124-related) PMID:41708596
- KIAA1549: green, (biallelic; retinitis pigmentosa 86 MONDO:0032834)
- AHI1: green, (biallelic; nonsyndromic retinitis pigmentosa; Joubert syndrome 17) PMID:28442542
- PDE6B: green, (both monoallelic and biallelic; inherited retinal dystrophy MONDO:0019118) PMID:8394174 PMID:7599633
- RP1: green, (both monoallelic and biallelic; Retinitis pigmentosa 1, 180100)
- SLC66A1: green, (biallelic; Retinitis pigmentosa, MONDO:0019200, PQLC2-related)
- RNU4-2: green, (monoallelic; Retinitis pigmentosa, MONDO:0019200, RNU4-2 related) PMID:39830270
- PMPCA: red, (biallelic; Spinocerebellar ataxia, autosomal recessive 2)
- OAT: green, (biallelic; Gyrate atrophy of choroid and retina)
- SCLT1: red, (biallelic; Nonsyndromic retinitis pigmentosa) PMID:30425282
- PDE6G: amber, (biallelic; Retinitis pigmentosa 57, MIM#613582) PMID:20655036
- POMGNT1: green, (biallelic; Retinitis pigmentosa 76, MIM#617123) PMID:27391550 PMID:26908613
- IDH3B: green, (biallelic; Retinitis pigmentosa 46, 612572)
- USH2A: green, (biallelic; Retinitis pigmentosa 39, 613809; Usher syndrome, type 2A, 276901) PMID:12427073 PMID:20507924
- BBS1: green, (biallelic; Retinitis pigmentosa)
- ARHGEF18: green, (biallelic; Retinitis pigmentosa 78 617433)
- CCT2 (chaperonin containing TCP1 subunit 2): red, (biallelic; Leber's congenital amaurosis) PMID:27645772 PMID:29450543
- SLC7A14: red, (biallelic; Retinitis pigmentosa 68, 615725 (3)) PMID:27028480 PMID:24670872
- CEP290: green, (biallelic; Senior-Loken syndrome 6, 610189; Meckel syndrome 4, 611134)
- CLCC1: amber, (biallelic; Retinitis pigmentosa 32, MIM# 609913) PMID:30157172
- CFAP418: green, (biallelic; Achromatopsia, Cone, and Cone-rod Dystrophy; Retinitis pigmentosa 64, 614500)
- MT-TC: amber, (mitochondrial; Mitochondrial disease (MONDO:0044970), MT-TC-related) PMID:8829635 PMID:9185178
- RP1L1: green, (both monoallelic and biallelic; retinitis pigmentosa; Occult macular dystrophy, 613587) PMID:31833436 PMID:31236346
- FAM161A: green, (biallelic; Retinitis pigmentosa 28, 606068; Retinitis pigmentosa 28 MONDO:0011630) PMID:20705278 PMID:20705279
- SEMA4A: amber, (biallelic; Cone-rod dystrophy 10, 610283; Retinitis pigmentosa 35, 610282) PMID:16199541 PMID:28805479
- LRAT: green, (biallelic; Leber Congenital Amaurosis; Leber congenital  amaurosis 14)
- MIR204: green, (monoallelic; Retinal dystrophy and iris coloboma with or without cataract (MIM#616722)) PMID:26056285 PMID:37321975
- KCNJ13: green, (biallelic; Leber congenital amaurosis 16 MIM#614186) PMID:25921210 PMID:21763485
- TRNT1 (tRNA nucleotidyl transferase 1): green, (biallelic; Retinitis pigmentosa and erythrocytic microcytosis)
- RDH12: green, (biallelic; Leber congenital amaurosis 13, 612712; RDH12-related recessive retinopathy MONDO:0800099) PMID:15258582 PMID:32014858
- ABHD12 (abhydrolase domain containing 12, lysophospholipase): green, (biallelic; nonsyndromic retinitis pigmentosa; Polyneuropathy, hearing loss, ataxia, retinitis pigmentosa, and cataract, 614857) PMID:24697911
- USP45: green, (biallelic; Lebers congenital amaurosis) PMID:30573563
- DHDDS (dehydrodolichyl diphosphate synthase subunit): green, (biallelic; Congenital disorder of glycosylation, type 1bb, MIM# 621567) PMID:27343064 PMID:21295283
- NEK2: amber, (biallelic; ?Retinitis pigmentosa 67, 615565) PMID:24043777
- RNU6-1: green, (monoallelic; retinitis pigmentosa MONDO:0019200, RNU6-1-related) PMID:39830270
- FSD1L: green, (biallelic; Retinitis pigmentosa 109, MIM# 621656) PMID:41720098
- RBP3: green, (biallelic; Retinitis pigmentosa 66, 615233) PMID:19074801 PMID:25766589
- PLA2G5: green, (biallelic; [Fleck retina, familial benign], MIM# 228980) PMID:22137173
- C19orf44: green, (biallelic; Late onset retinal dystrophy, MONDO:0019118) PMID:40079362
- KIZ: green, (biallelic; Retinitis pigmentosa 69, MIM# 615780) PMID:24680887 PMID:31556760
- DYNC2I2: red, (biallelic; Retinitis pigmentosa) PMID:33124039
- TBC1D32: green, (biallelic; Retinitis pigmentosa 100, MIM#	621280) PMID:37768732 PMID:39930170
- SNRNP200: green, (monoallelic; Retinitis pigmentosa 33, MIM#610359; SNRNP200-related dominant retinopathy MONDO:0800098) PMID:23029027 PMID:26720483
- FLVCR1: green, (biallelic; Ataxia, posterior column, with retinitis pigmentosa, 609033)
- RPE65: green, (biallelic; Retinitis  pigmentosa 20; Leber congenital amaurosis 2, 204100)
- CFAP20: green, (biallelic; Retinitis pigmentosa 107, MIM# 621587)
- TOPORS: green, (monoallelic; Retinitis pigmentosa 31, MIM#609923; TOPORS-related retinopathy MONDO:0700233) PMID:17924349 PMID:28041643
- PRPH2: green, (both monoallelic and biallelic (but biallelic mutations cause a more severe disease form); PRPH2-related retinopathy MONDO:1040055) PMID:26061163 PMID:31618092
- REEP6 (receptor accessory protein 6): green, (biallelic; Retinitis pigmentosa 77)
- ABCA4: green, (biallelic; Macular Degeneration (Dominant); Stargardt disease 1, 248200) PMID:9054934 PMID:30480703
- ADGRA3: red, (biallelic; Retinitis pigmentosa, MONDO:0019200, ADGRA3-related) PMID:23105016
- PRPF3 (pre-mRNA processing factor 3): green, (monoallelic; Retinitis pigmentosa 18, MIM# 601414) PMID:11773002 PMID:27886254
- MT-TE: green, (mitochondrial; Mitochondrial disease (MONDO:0044970), MT-TE-related) PMID:8155739 PMID:21194154
- RLBP1: green, (both monoallelic and biallelic; Retinitis punctata  albescens; Newfoundland rod - cone dystrophy)
- RDH8: red, (biallelic; Stargardt disease 5, MIM#	621259) PMID:37628710 PMID:18048336
- PITPNM3: red, (monoallelic; Cone-rod dystrophy 5, 600977) PMID:22405330 PMID:17377520
- MAK: green, (biallelic; Retinitis pigmentosa 62, 614181)
- RP2: green, (x-linked; Retinitis Pigmentosa, X-linked; Retinitis pigmentosa 2, 312600) PMID:9697692 PMID:10053026
- ROM1: green, (monoallelic; Retinitis pigmentosa 7, digenic, 608133) PMID:32036094 PMID:8202715
- NRL: green, (both monoallelic and biallelic; Enhanced S-cone syndrome 2, MIM# 621371) PMID:39766861 PMID:36140584
- TMEM216: green, (biallelic; Retinitis pigmentosa, MONDO:0019200, TMEM216-related) PMID:39191256
- PRPF6: green, (monoallelic; Retinitis pigmentosa 60, MIM# 613983) PMID:21549338 PMID:32335390
- CLRN1: green, (biallelic; Retinitis pigmentosa 61, 614180)
- DHX38: amber, (biallelic; Retinitis pigmentosa 84, MIM#618220) PMID:24737827 PMID:30208423
- MT-TG: green, (mitochondrial; Mitochondrial disease (MONDO:0044970), MT-TG-related) PMID:8079988 PMID:9199564
- RPGRIP1: green, (biallelic; Leber congenital amaurosis 6, 613826; Cone-rod dystrophy 13, 608194)
- PRKCG: red, (monoallelic; Retinitis pigmentosa 11 MIM#600138) PMID:9545390 PMID:16828200
- NR2E3: green, (biallelic; retinitis pigmentosa 37 MONDO:0012625) PMID:10655056 PMID:11071390
- OFD1: green, (x-linked; Retinitis pigmentosa 23, 300424; Joubert syndrome 10, 300804) PMID:28191358 PMID:22619378
- PRPF8: green, (monoallelic; Retinitis pigmentosa 13, MIM#600059; PRPF8-related retinopathy MONDO:0700234) PMID:17061239 PMID:11910553
- RPGR: green, (x-linked; Cone-rod dystrophy, X-linked, 1, 304020; Macular degeneration, X-linked atrophic, 300834)
- TTC8: green, (biallelic; Retinitis pigmentosa 51, 613464; Bardet-Biedl syndrome 8, 209900)
- IMPG2: green, (both monoallelic and biallelic; Retinitis pigmentosa 56, 613581; Maculopathy,  IMPG2 - related) PMID:32242237
- RHO: green, (both monoallelic and biallelic; Retinitis pigmentosa 4, autosomal dominant or recessive, 613731; inherited retinal dystrophy MONDO:0019118) PMID:21174529 PMID:26887858
- ZNF513: amber, (biallelic; Retinitis pigmentosa 58, 613617)
- AHR: amber, (biallelic; ?Retinitis pigmentosa 85) PMID:29726989
- IFT140: green, (biallelic; Retinitis pigmentosa 80, MIM# 617781) PMID:26216056 PMID:26968735
- RD3: green, (biallelic; Leber congenital amaurosis 12, 610612)
- SPP2: red, (monoallelic; Autosomal dominant retinitis pigmentosa) PMID:26459573
- SPATA7: green, (biallelic; Leber Congenital Amaurosis; Retinitis pigmentosa, juvenile, autosomal recessive, 604232) PMID:31908400 PMID:32799588
- GUCA1B: amber, (monoallelic; Retinitis pigmentosa 48, MIM#613827) PMID:15452722 PMID:26161267
- PRCD: green, (biallelic; Retinitis pigmentosa 36, MIM# 610599) PMID:16938425 PMID:20507925
- MVK: amber, (biallelic; Mevalonic aciduria; Hyper-IgD syndrome)
- CDHR1: green, (biallelic; Achromatopsia, Cone, and Cone-rod Dystrophy; Cone-Rod Dystrophy, Recessive)
- SAG: amber, (both monoallelic and biallelic; Retinitis pigmentosa 47, autosomal recessive MIM# 613758; Retinitis pigmentosa 96, autosomal dominant, MIM# 620228) PMID:28549094 PMID:33047631
- HKDC1: red, (biallelic; Retinitis pigmentosa 92, MIM#	619614) PMID:30085091
- ARL6: amber, (biallelic; Retinitis pigmentosa 55, 613575; Bardet-Biedl syndrome 3, 209900)
- CREB3: amber, (biallelic; Retinal degeneration, MONDO:0004580, CREB3-related)
- AIPL1: green, (biallelic; AIPL1-related retinopathy (MONDO:0100438))
- IDH3A: green, (biallelic; Retinitis pigmentosa, MIM#619007; Leber congenital amaurosis) PMID:31012789 PMID:30478029
- GUCY2D (guanylate cyclase 2D, retinal): green, (both monoallelic and biallelic; Achromatopsia, Cone, and Cone-rod Dystrophy; Cone-rod dystrophy 6 (AD))
- VWA8: green, (monoallelic; Retinitis pigmentosa 97, MIM#620422) PMID:37012052 PMID:40638000
- MFRP: green, (biallelic; Posterior Microphthalmia with Retinitis Pigmentosa, Foveoschisis, and Optic Disc Drusen)
- IDH3G (isocitrate dehydrogenase (NAD(+)) 3 non-catalytic subunit gamma): green, (x-linked; Retinitis pigmentosa 99, MIM# 301148) PMID:40119724
- RGR: red, (both monoallelic and biallelic; Retinitis pigmentosa 44, 613769) PMID:10581022 PMID:30347075
- SLC39A12: red, (biallelic; Retinitis pigmentosa, MONDO:0019200, SLC39A12-related)
- PROM1: green, (both monoallelic and biallelic; Stargardt disease 4, 603786; Macular dystrophy, retinal, 2, 608051)
- HK1: green, (monoallelic; Retinitis pigmentosa 79, MIM#  617460) PMID:25316723 PMID:25190649
- GDF6: amber, (biallelic; Leber congenital amaurosis 17 MIM#615360) PMID:23307924
- RNU6-2: green, (monoallelic; Retinitis pigmentosa MONDO:0019200, RNU6-2-related) PMID:39830270
- BBS2: green, (biallelic; Bardet-Biedl syndrome 2; Retinitis pigmentosa 74)
- NEUROD1 (neuronal differentiation 1): green, (biallelic; Retinitis pigmentosa; Retinopathy) PMID:25477324 PMID:29521454
- IMPG1 (interphotoreceptor matrix proteoglycan 1): amber, (biallelic; Retinitis pigmentosa, MONDO:0019200; Retinitis pigmentosa 91, MIM#	153870) PMID:32817297
- ADIPOR1: amber, (both monoallelic and biallelic; syndromic retinitis pigmentosa; non-syndromic autosomal dominant retinitis pigmentosa) PMID:26662040 PMID:25736573
- CWC27: green, (biallelic; Retinitis pigmentosa with or without skeletal anomalies, 250410)
- ACTG1: amber, (monoallelic; Retinitis pigmentosa MONDO:0019200, ACTG1-related)
- FSCN2: red, (monoallelic; Retinitis pigmentosa 30 MIM#607921; Macular degeneration) PMID:16043865 PMID:18450588
- ZNF408: green, (biallelic; Retinitis pigmentosa 72, MIM# 616469) PMID:25882705 PMID:34259982
- KLHL7: green, (monoallelic; Retinitis pigmentosa 42, 612943)
- MT-TH (mitochondrially encoded tRNA histidine): green, (mitochondrial; Mitochondrial disease (MONDO:0044970), MT-TH-related) PMID:12682337 PMID:14967777
- IMPDH1: green, (monoallelic; Retinitis pigmentosa 10, 180105; Leber Congenital Amaurosis) PMID:16384941
- MT-ATP6: green, (mitochondrial; Mitochondrial complex V (ATP synthase) deficiency, MONDO:0014471, MT-ATP6-related) PMID:40112238
- ATRAID (all-trans retinoic acid induced differentiation factor): red, (biallelic; ATRAID-related retinitis pigmentosa, MONDO:0019200) PMID:42417592
- PRPF4: green, (monoallelic; Retinitis pigmentosa 70, MIM# 615922) PMID:24419317 PMID:25383878
- PRPF31: green, (monoallelic; Retinitis pigmentosa 11, 600138) PMID:32014492
- CA4: red, (monoallelic; Retinitis pigmentosa 17, 600852) PMID:15563508 PMID:15090652
- SCAPER: red, (biallelic; Intellectual developmental disorder and retinitis pigmentosa MIM#618195) PMID:28794130 PMID:31069901
- HGSNAT: green, (biallelic; Retinitis pigmentosa 73)
- MERTK: green, (biallelic; Retinitis pigmentosa 38, MIM# 613862) PMID:11062461 PMID:17301963
- LCA5: green, (biallelic; Leber congenital amaurosis 5, 604537)
- TLCD3B: green, (biallelic; Cone-rod dystrophy 22, MIM# 619531; Maculopathy)
- CACNA1F: green, (x-linked; X-linked retinitis pigmentosa) PMID:26075273 PMID:25999675
- TRIM49: amber, (biallelic; retinitis pigmentosa MONDO:0019200) PMID:40956390
- RBP4: green, (biallelic; Retinal dystrophy, iris coloboma, and comedogenic acne syndrome MIM#615147) PMID:23189188 PMID:9888420
- CNGA1: green, (biallelic; Retinitis pigmentosa 49, 613756) PMID:33633220 PMID:32705276
- CRX: green, (monoallelic; Cone-rod retinal dystrophy-2, 120970; Leber congenital amaurosis 7, 613829)
- TULP1: green, (biallelic; Leber congenital amaurosis 15, 613843; Retinitis pigmentosa 14, 600132)
- DYNC2H1: green, (biallelic; non-syndromic retinitis pigmentosa)
- CEP83: green, (biallelic; Nephronophthisis 18, MIM# 615862; MONDO:0014374) PMID:24882706 PMID:33938610
- BEST1: green, (both monoallelic and biallelic; Microcornea, rod-cone dystrophy, cataract, and posterior staphyloma, 1; Maculopathy, bull's-eye)
- CERKL (CERK like autophagy regulator): green, (biallelic; Retinitis pigmentosa 26, MIM# 608380) PMID:14681825 PMID:24043777
- CRB2: amber, (biallelic; Retinitis pigmentosa) PMID:30593785 PMID:31438467
- CYP4V2: green, (biallelic; Retinitis pigmentosa; Bietti crystalline corneoretinal dystrophy, 210370)
- POC5: green, (biallelic; Ciliopathy, MONDO:0005308, POC5-related) PMID:40590205 PMID:29272404
- PCARE: green, (biallelic; Retinitis pigmentosa 54)
- CNGB1: green, (biallelic; Retinitis pigmentosa 45, MIM#613767) PMID:11379879 PMID:15557452
- C1QTNF5: green, (monoallelic; Retinal degeneration, late-onset, autosomal dominant MIM#605670) PMID:33949280 PMID:12944416
- SLC4A7: amber, (biallelic; Retinitis pigmentosa, MONDO:0019200, SLC4A7-related)
- EMC1 (ER membrane protein complex subunit 1): amber, (biallelic; ?Retinitis pigmentosa; Cerebellar atrophy, visual impairment, and psychomotor retardation) PMID:29271071 PMID:23105016
- SAMD11: red, (biallelic; retinitis pigmentosa, MONDO:0019200, SAMD11-related) PMID:27734943
- EYS: green, (biallelic; Retinitis pigmentosa 25, 602772)
- NMNAT1: green, (biallelic; Leber congenital amaurosis 9	MIM#608553) PMID:22842230 PMID:17132048
- RNU6-9: green, (monoallelic; retinitis pigmentosa MONDO:0019200, RNU6-9-related) PMID:39830270
- AGBL5: green, (biallelic; Retinitis pigmentosa 75 617023)
- PDE6A: green, (biallelic; Retinitis pigmentosa 43, 613810) PMID:35033039 PMID:34926197
- RP9: red, (monoallelic; Retinitis pigmentosa 9, 180104) PMID:16799052 PMID:16671097
- SLC37A3: green, (biallelic; Retinitis pigmentosa, MONDO:0019200, SLC37A3-related) PMID:28041643 PMID:35486108
- CRB1: green, (both monoallelic and biallelic; Leber congenital amaurosis 8 MIM#613835; Pigmented paravenous chorioretinal atrophy MIM#172870) PMID:42376998 PMID:41626423
- RAX2: green, (biallelic; Retinitis pigmentosa-95 (RP95), MIM#620102) PMID:30607024
- CEP162 (centrosomal protein 162): amber, (biallelic; Retinitis pigmentosa MONDO:0019200, CEP162-related) PMID:36862503
- BAIAP3: red, (biallelic; Retinitis pigmentosa MONDO:0019200, BAIAP3-related)
- ARL2BP (ARF like GTPase 2 binding protein): green, (biallelic; Retinitis pigmentosa with or without situs inversus, 615434)
- IFT172: green, (biallelic; Retinitis pigmentosa 71, MIM#616394) PMID:25168386 PMID:29659833
- CLN3: green, (biallelic; Retinitis pigmentosa 101, MIM# 621548) PMID:32441891 PMID:30446867
- CHM: green, (x-linked; Retinitis pigmentosa; Choroideremia (degeneration of the choriocapillaris, the retinal pigment epithelium, and the photoreceptor of the eye))
- RNU6-8: green, (monoallelic; Retinitis pigmentosa MONDO:0019200, RNU6-8-related) PMID:39830270
